Organism: Homo sapiens
Source: Harmonizome dataset TISSUES Curated Tissue Protein Expression Evidence Scores (part 1 of 2)
Set type: tissue
Association: protein-tissue associations by integrating evidence from manual literature curation
Measurement: association by literature curation

Genes (6281):
TMED9 STK11 HOOK3 TMEM106B POLRMT PROS1 TRMT2A CTRL GCHFR SDC4 FHL1 SQSTM1 TMX2 CYB561A3 NOS3 PXMP4 COL8A2 HIF3A SLC7A13 KPNA1 SNED1 SUMO1 HDAC3 TGIF1 NRIP2
SOD3 ITM2C ACSL1 C1QA RPS21 RABIF FBXL20 ATXN10 AURKB SLC39A5 ZNF628 CHP2 ARMC10 UQCRQ ACSL3 PMS2P1 RIPOR1 FKBP11 CPA1 TADA2B ECE1 APC2 UPB1 SPHK1 NCOA1
MS4A12 MED15 ACAA1 RHBDL2 ENPP1 GPATCH1 KRT18 METTL3 NSD3 PPP1CB UGT1A4 GMFB PRG2 GLYAT SRRM1 FGFR2 RPLP0 CAPNS1 PFKFB3 ANAPC15 CLPTM1 AKR1A1 QDPR PSMC3 VPS35L
SLC39A11 NPEPPS TAF6 ZFP37 EFR3A GALNT2 BMP5 HEBP1 FAM234A ATG9A AQP10 TFDP3 SPCS3 GGT1 HGD LILRA2 ACTG1 THUMPD2 NFIB KARS1 SLC52A3 SLC49A3 CCNG1 PBXIP1 CLDN19
RESP18 SPAG16 PTGR1 PARP12 STOX1 NANOG UBE2E1 ZMIZ2 SURF1 CYP3A43 CORO7 GFER YIPF2 MRTFA PARP6 PIDD1 NMRK2 FGFR1 MDC1 QTRT1 TMEM154 GLIPR1 DCAF12 JCHAIN ITM2A
STOML1 NPL GCDH NAGLU TMEM53 DCDC2 SSR4 SSR1 PLAAT4 HAMP SLCO4A1 NSL1 TPBG KMT5B FTCD GLYCTK LAMTOR5 KDM2A UQCRC2 REG3A FGFR4 RHBDF2 DIABLO SBF2 PHLDB2
LGALS3BP RAPGEF3 CPQ SGSH HPSE VPS54 TCEAL8 GIPR CDIP1 TRABD2A MNT PICK1 CEPT1 RPS18 MYO1G NAGA IFIT5 UGT1A1 APMAP SERPINA10 NFKBIB ARPC2 GZMA KIFC1 PAQR7
NBPF1 ASGR1 CHIT1 OAS1 CRP SIPA1 CAPRIN1 ZRSR2P1 SLC11A2 TMEM223 COL6A3 PEX6 ASB2 PGLS GPR15 NDRG4 NUDT16 PLIN3 GADD45GIP1 TRIM15 ATP5IF1 UGT1A9 HIF1A LAT MPG
EEF1A2 IGFBP2 RELT CEACAM1 MSANTD4 KCNJ6 MST1L C1orf115 ZFP64 MTRFR IFFO2 SLC2A5 CCRL2 ASB7 VTI1B COL14A1 RBM28 KRTAP13-3 SLC38A12 CAMKK2 TBX3 ECHDC3 TXNDC9 SI MPHOSPH8
ATG4B SUMF2 ZNF7 SCAP MPV17 CPN2 RPL13 APOD TNFRSF10C STK33 IARS2 RTN3 CRELD2 TUBB DOT1L AGPAT4 NIT2 CCT8 USO1 STC2 CYP4X1 SCYL3 GHITM CTSA TXNDC12
ZNF496 SCAF1 FZD10 VAMP3 RPL23A LIMS3 RYR1 GANC ZNF614 DPY30 DCT TRPC4 CYP2R1 CNTLN ZNF655 NPLOC4 ZFYVE28 LYSMD4 HCLS1 PMF1 AK6 ZNF350 MRPL34 ZNF132 PSMB7
CYP2C19 ZFP2 VIPR1 NFKBIA FBXO22 MOV10 MFGE8 GSTO2 FKBP8 VAV1 PSMA1 TLR8 HMG20B SOAT2 PARP11 FBN2 PCSK6 DRC3 COX6B1 RIBC2 AXIN1 LBH SLC26A3 PDK3 SVEP1
DHRS11 FOXO3 PHKG2 RAB42 CMAS SLC39A1 IGF2BP2 CTH SLC47A2 WSCD2 PANK4 CDK18 BLTP2 MS4A6E REXO1 ZNF354C CFH DEFA1 DYNC2I1 CAMK1D CCT7 SLC51A CEP89 CALU SLC4A4
KRT24 NUCKS1 MAP1LC3B KCNK17 HSD17B12 CCPG1 ZHX2 AMY2B MS4A4A ANP32A PPHLN1 SLC35A1 MCOLN1 CLDN8 FERMT1 SLF2 OGDH LGALS3 RPP14 VSIR CTSH BCAS3 FUT3 HACL2 CIRSR
TM4SF5 CDC50A PHF20L1 SLC5A10 BECN1 MGLL CLDN15 THYN1 ADAM19 ZNF561 HKDC1 LAP3 CORO1A KPNA4 CPD MXRA8 NFATC3 CDH2 APOL3 GLDN CYP4F11 CCNQ IGHMBP2 RPL38 TXN
ATP6AP1 RTEL1 VPS29 TRIM35 MLNR RARS1 OXSR1 SPRING1 AJUBA SERPINB7 FBXO9 YY1AP1 CCR6 ALDH4A1 HLF AIMP2 DDX19A MCM2 HERC1 FAM87A PDP1 CLEC1B GDAP2 SART1 FHIP1B
PSMC4 DYNLRB1 PLEKHG3 HSD17B7 ILK BYSL RXRB DOCK4 SLC4A7 PRMT2IP CDC23 DNAJB2 SNX29 DSN1 CD164 ITGB3 SLC35E1 BTF3 PSKH1 EFHC2 AADAC SH2D4A PAQR5 PRELP NR0B2
TSPAN8 HDAC11 ABHD14A CD247 BCAS4 ROCK1 AFAP1 OSBP C2CD4A CDK10 RAD17 DCHS2 PLCH2 RDX SLC15A2 TMEM200A TUBB2B SNX11 TMEM87A GJA4 BBS1 ADGRL3 CTHRC1 NR1I2 TMPRSS11B
GDF3 MTR CSDE1 PRPF3 ACADM RPA2 F8 PRDX3 KCNJ5 PAXIP1 POLR2L MT1A ABHD12 NDUFA2 NABP1 SNRPE UTP11 H1-4 CD40 TMBIM6 RBP4 HOXA9 GAS2 HS3ST3A1 CITED2
PPP6R3 ACOT12 SERPINI2 GAREM1 NUTF2 TJP3 ARF1 CTNNB1 HBB SIAE PIGT KRT8 PTDSS2 AKR1C3 POLD4 PM20D1 CYP3A5 BCS1L PRDX4 DRD5 OPCML NAALADL2 CASP2 LSP1 ATRIP
ZC3H14 EOGT KCNJ1 ATAD2 HYAL2 PCDHB14 SMAD1 POT1 TP53I3 DDTL ARL17A MYO7A GAL3ST1 ANGPTL6 OSBPL2 SCAPER ITGAD LYPLA2 STAU2 GBA1 DLX2 GPRASP2 NR2C1 PRELID1 UGT1A8
CDA FAM156A ACTR6 SENP1 CALML3 KIRREL1 NPHS2 ERC1 PRKAB2 TPR CDS2 PAN3 PIM3 ALAS2 SLC22A4 DDX55 AIDA MTMR9 WDR83OS CYP3A4 PPP1R37 KLC4 CACNB2 C3P1 AKAP9
DNASE1 C9 BCORL1 ANXA7 MRPL17 FAAH2 OSER1 IAH1 POLR1A MAN1B1 AGRP PAX9 ITPRID2 NME4 SYTL4 PSIP1 PAFAH1B2 DNAJB11 APBB2 RABEP1 BCLAF3 PHF19 TMX1 CAMKMT PLEKHO1
OGDHL NSA2 ABCA6 TRIM16L LAMA1 SLC22A7 TMEM51 TRADD IGFBP7 KRTCAP2 HNRNPD EZR GSK3A AP5M1 TBC1D8B CCL21 MRPL13 H3C3 ITLN2 STARD5 FBXO2 TSPAN33 PRDX1 AKNAD1 GLB1L2
P4HTM CNOT8 CLINT1 DOK4 PPP1R1B SUMO3 TPK1 HAL PDLIM2 TSC22D1 FNBP1L DHCR7 GOLM1 ZNF219 NAT1 PLCD4 GSTA4 NUDCD1 MFAP1 CFL1 MED20 MARCHF7 HSPA4 CD48 HPD
BTD BST1 SPIC PTER GPR146 GAB3 CCDC107 CAPN5 TMEM255B TSNARE1 FIP1L1 KLHDC7A C9orf78 SLC30A5 STK11IP CCL16 ALDH3A1 MAP4K1 APOC3 ERF HOXD4 TNIP1 GFM2 PPP1R18 NPY1R
CFHR5 WAC COPS4 STAR TAF2 PROM2 ANKZF1 PTHLH ZBTB14 PTPN12 VIRMA ACAD11 PUS7 CMKLR1 BOD1L1 TLR4 RBM39 IMPDH2 EVL RNF8 ZNF280C EIF3H PRUNE2 SAP25 DNTTIP2
PKN2 BAIAP2L1 KIF1A GNS RNASE7 SLC38A5 PCTP TRERF1 MIA3 PSMD10 DAP3 API5 ELAVL1 WSCD1 NOL9 IFI27L2 SGO2 MIOX CMC2 CHRNA7 NMNAT3 SLC10A1 THY1 MARK3 CTDSPL
MLH1 DSC3 HARBI1 CYP27A1 SLC30A8 RPP30 MRPS30 DGLUCY TMEM52B FAM161A SDR39U1 ABCA1 TDG SLC31A1 MUC6 ZBTB35 ARFIP1 TPD52 DPY19L2P2 SKIL AIF1L MVD MAMDC2 SOD2 NOP16
CKB LRRC8E PDGFB CLEC4M RGS9 SORD FLRT3 DEAF1 RPL14 IL7 RNF38 EML2 CD69 MAPRE3 TFRC PRMT9 DNAH10 CDKN2C SLC22A23 ZNF33B OGN CBX5 HHIPL2 GZMH KRT19
ETV1 HSD17B4 NAXE LPCAT1 LILRB5 CCNL2 ATP5PD F9 ERGIC2 PCCA MARCO H3C8 PLA2G1B MOB2 NXPE4 ASGR2 MYO10 GSTA1 METTL1 ATF6 IL13RA1 ATP5MJ BATF2 ATP12A IGHG3
FBXO27 NDUFS1 PLAU ACTR1A NAA60 SLC29A3 SNX21 SLC23A1 TRA2B AMER1 GPAM H2BC6 SH3KBP1 ZRSR2 PLAC8 ANXA11 MMP28 HSD3B7 RGS14 ALDH3B1 SLC66A1 PTAFR NOAZFP SHBG TMEM267
FDX2 AXL METRNL DCTPP1 BCO2 ECHDC1 FGL2 TMEM38B ZCCHC17 VKORC1L1 PODN BLVRA GBE1 SLC7A8 EEF1D C14orf39 GINS2 UGT2B11 ABLIM3 USP39 CNIH2 CRNN SET SAA4 AOX1
UBE3A UBC MFAP4 UNC93A CHMP4A CGNL1 ECI2 ATP2B1 TRAM1 PTGDS TMPO THBS1 NES GEMIN6 ALPL TRIOBP TBC1D16 ABHD17AP1 HINT2 PLEKHA5 TDP1 SEH1L PSMB5 ADAM8 NUPR1
ADI1 SDK1 SIL1 DFFB SULT1E1 CFI ACAT2 SLC61A1 DOLK SLC25A39 KCMF1 MCM3 CLCN3 MYB ARSL CSGALNACT2 NLRC3 CD14 VIM CEP55 ATP23 TMLHE ABI3BP TMEM183A AVPR1A
LAMC3 TMED4 MYD88 GSS FABP7 ISCA1 PHLDA1 TRMT112 RPS3A PAFAH1B3 RBP2 SNAPC5 NLRC5 TGFB1 PAQR3 HCFC1 MSLN KCTD18 ARHGAP10 HPDL GJB5 PYGB RAB14 BLOC1S5 GAD1
NXT2 ATP5PF CIB1 CYP51A1 ACOT7 PDIA2 DCXR PTK6 TOR3A ELAPOR2 TGFBI AIFM2 CES2 GOLGA8A PUS7L EMC10 POR TMBIM4 CDH17 SH3RF3 HSD17B2 HLA-DPA1 LMAN2L TSPAN12 ZNF236
APIP CENPS ATP1A3 DENND2A AGR2 SIRT6 NCF1C AMACR GALNT10 EDN2 GFRA1 CYP8B1 TMEM14B CYP4V2 RPS24 SUPT3H CYFIP1 SCAF11 GDPD2 IGHG1 SNCG SLC25A20 WASHC2A LSM4 LYZ
ACLY RPS25 HNMT NOSTRIN OXA1L PITHD1 RNF170 ENTPD1 ARAP1 MTMR10 TSR1 ABTB2 SLC27A3 NAA38 HMGCS2 GINS4 RAD23A PLBD2 VMA12 MELK CEP85 CAMK2B MACC1 OSR1 MED18
AKAP1 CTBS GPAT3 BIRC7 ATP5MF UBE2M IGSF8 ANAPC1 FAM241B SESTD1 POLR1F MTERF1 REG4 FIGNL1 ADGRE5 LYRM4 FGF8 NIPSNAP2 ZNF493 SLC16A5 C8orf44 ZCCHC10 TMEM11 CNGA1 TBC1D2B
LBR RAD52 KRT13 VNN1 OSR2 ZNF160 TMBIM1 PPP1CA RANBP3 ACAD9 CXCL6 HELQ C14orf119 DNAAF2 CBX3 CHIA USP47 RTCB TMED10 AHNAK2 GLS NDRG1 C6orf89 SERPINA4 MYO3B
PCCB GTF2F2 FZD9 NF1 PROC CD36 LAMP2 CHST3 HSH2D MAN2A1 DIO1 PRICKLE3 CRACR2B MYH14 PQBP1 CRMP1 TMEM68 PARP1 ARHGAP24 SLC51B ERGIC1 OSTC RAB17 ZFHX4 CBX8
LGR4 SULT2A1 ELN KLRK1 PTMS PLEKHM2 FMO1 PTPRC MYO5B BLOC1S2 PDIA6 MUC1 VPS35 HSP90B1 PAX8 LDLR AARS1 STX4 FABP4 CYGB TAPBP GALE DRAM1 DYNLRB2 ANKRD11
EHD2 NR4A1 TGFBR2 FAM20C PEDS1 CARMIL1 MYH9 ANKS1B CTRC TMEM9B CLCNKB UNC13D EVI2A ATP6V0A4 HOXB6 CASP5 MRPL43 CYP7B1 MRPL48 SLC5A4 NFE2L3 CARD16 CLDN10 PTPRS SELENOK
PMM1 SARDH PEBP1 ELMO3 WASHC3 ARHGEF10 CADM1 ACTN1 PAPSS2 GPD2 DNAJA2 C1QTNF1 SLC22A11 CRISP3 SPIB GPT LRRC41 QARS PAK3 AGPS RPS3 SERPINA11 CLDN4 RPL36AL LRMDA
PTPRN ZCCHC8 HNF1A HIBADH UPP2 ENTPD5 SLC7A1 RELA PSAP HUS1B GAREM2 SDAD1 PSMD14 TP53BP2 MYBPC1 HBG1 ASIC5 DAPK3 PSMD11 PCIF1 GID8 NELFA SMARCA1 CCNA1 POLR1B
SLC9A6 LAMA2 FLVCR1 WASHC2C RRN3 TRIM68 RORA FA2H CXCL16 GPR137 SLC12A7 OTUD5 MME PSMD3 TSPAN5 KLF2 DST TRAF1 AP3S1 NEK7 TMEM252 SMN1 QPCT ANKRD19P INHBC
ZYX SCTR EGLN1 FOXM1 HSPA8 PKLR RPS27A ELK1 TIMM10B PGBD1 ST3GAL2 ATP6V0B SNX2 ESD RPS18P12 SH3GLB1 UCHL1 PIM1 DNMT3B XIRP1 TKFC SLC25A19 TXNL1 ACVR2A SEC11C
UGGT2 NASP CARMIL3 MAPKAPK5 APAF1 NDUFAF7 SLC47A1 OBSCN SUSD2 TAC1 CCNI CYP27B1 SLC17A3 DEPDC1B SEPTIN2 TMEM184C RASD1 DIP2C DPYSL3 COL5A3 CXCL14 CCAR1 FAXC GTF2H5 EGFL6
C2 WSB1 C4B NAA50 SLA2 AGK TMC5 RPLP2 DPEP1 HAUS5 TMEM14A PSME2 SRRM2 MICAL1 NRCAM EIF5A SSPN VEZT C1GALT1 ZNF471 URI1 SEPSECS IQGAP2 CD99 LSG1
ZNF598 MFF B4GALT1 HBA2 ARHGEF10L PXDN KDF1 MGST3 REC8 TNFRSF19 NUP160 TOR1AIP1 C1R VHL NUP42 RNPS1 VKORC1 LIN7B DKC1 H3C6 PSMB9 AKR1C2 IAPP CTSF CYSRT1
CTSD MYLK4 ADM SAR1A SLC9A3 TESK1 ATG5 OSBPL7 PLVAP FBF1 H1-0 IRF1 SNRNP70 MPZL3 ADPGK ARID4B WARS1 UQCRH ASB15 ANGPT1 EIF4G2 NPTN IFNA5 ARHGAP44 GIGYF2
HBQ1 GPR17 CALB1 PHKA2 KIF4A INTS3 PYROXD1 MVB12A C8B DPP7 IFT46 DDR1 PON1 SMAGP PLEKHG2 DEK CLTRN KRT23 HNF4A PPP2R5D SULT1A3 MT1G PPP2R1A ITGA2 RHOF
APRT PEX5 ABCB4 PSCA VEGFA C1orf56 LDHA GTF2IRD2B ALDH2 NPRL2 OSBPL5 TJP2 ACER3 TBC1D31 SERPINB3 DPM1 ERP29 PEX11A CD300LF HMGCL ATG16L2 ZFAND3 RAET1E TBC1D7 PACS1
MRPL36 CLEC7A DOCK8 TMEM216 G6PC1 GZMB GCM1 PIK3C2G SLC33A1 THAP1 STK17B TPM3 HOXD10 KCNJ11 HEXB CYP2B6 SSR2 CFHR1 BMPR2 MAP3K4 CASR H6PD IDS SLC71A1 TMX3
SLC13A3 RC3H2 GIT1 GOLM2 MTF1 SLC6A13 ADGRG5 PLSCR4 USF2 FST UBE2Q1 RXFP4 COPZ1 GBA2 ABCA9 APOBEC3G RASSF6 AHSA2P GRAMD2B FBP1 SLC20A1 SLC25A1 PTTG1 GADD45G PDHX
LGALS8 RPIA HMGA2 TMEM204 XRN2 ING3 MPST KY SMG5 TMTC1 PHACTR3 IL36A AQP3 UROS UNC5CL PPWD1 MMP26 DYNC2H1 TAB2 PPP1R9A BCL2A1 CTNNAL1 CLEC2B GTF3C2 TPD52L2
CYP2C18 CLEC4E RPL19 TMEM63A STC1 SMAP2 NR3C1 ZFAND1 H3C2 NDUFC2 FMOD RAB6A ABCF1 SH3RF2 ATP5MC3 GPD1 NARS1 IFT88 GUCY2C SERINC3 ME3 JADE2 UNC93B1 EXOSC2 TUFT1
ANXA3 COL1A1 CHD9 LYRM1 ITGA1 DHRS4 S100A9 GLTPD2 SCGN GDE1 OIT3 DTD1 TPM1 APOA4 SACK1D ANK3 GRHL3 NR1H3 NOP10 A2M GORAB MTERF4 CBX4 NCBP3 PRKCZ
CPT1A ALDH3A2 YPEL3 DUT SSRP1 FOXRED2 GLUL MSMO1 GNA14 KRT20 ZNF235 AFTPH FAHD1 CFHR4 ZNF470 KCNQ1 OMA1 HEPACAM2 M6PR NECAB1 ERFE CCK CHST5 TFR2 NDUFS4
RILPL2 HPS3 GHRHR SLITRK6 GGT5 ABCG2 UBR4 IFIT1 GADD45A DHRSX RMDN1 EPN3 PIGP GNB1 PISD SYCP2 CES3 EXOC3 ADH6 ST7L ERMAP SPTLC3 BOLA3 CD74 PDZRN4
MITF FN3K RASSF9 FADS1 VPS37A PPP1R14A GFRA2 RAF1 BRAP ACTR1B ZNF821 HOXB7 PYM1 ACOX1 TARS2 CA5A EPDR1 DDIT4 BTNL3 SEPTIN11 SMC6 YWHAZ PURA DEPTOR RUVBL2
GAPDH EXOC3-AS1 TARDBP COTL1 NOTUM ZNF713 TUFM NUDCD2 NEUROG3 TRIM10 GPHN ARHGAP30 SLC16A9 INA SLC25A31 IGF2R CCM2 VPS4A TANK ATP8B4 CYTL1 NBAS MMP13 ITIH3 ANAPC13
CHD1L PHF23 SLC17A9 IL1RAP ZNF385B TMPRSS11A RLIM TFAP2C TIPE2 RNF122 CXCR4 ISYNA1 TMC4 ITPKB MLLT6 PCED1B DHX58 NUP62CL ORMDL2 HSDL2 ATP5MC1 NPR2 CEP57L1 CACYBP XPNPEP2
ZNF148 ACSM2B ALG13 CYP7A1 GGT6 ZZZ3 ABCE1 C4BPA EFHC1 SPEN UFC1 IL10RB AGTPBP1 FLVCR2 PLA2G7 PATZ1 HACD3 CDCA4 MSR1 TMIGD1 CALM1 NAXD PSME3IP1 SON CCNO
ZNF385D RITA1 NFE2L2 PDCD10 SLC2A9 CYB5R5 PPP1R11 SLC27A2 PSMC6 ZW10 SPINT1 CYP4A22 SRP14 ZBED8L UCHL5 CTSK TGFA H2BC8 LYPD3 DOCK2 MTFR1 FKTN KL RAC1 UGT2B15
DYNC2LI1 ZNF583 DOK3 SAE1 TMEM39B KRT78 NME7 UBE2V2 CDCP1 PKNOX2 CDK5RAP3 RPS8 CACTIN ACOX3 GPX4 ITGB7 ABHD2 ESRRG CCDC106 SERTAD4 PRDM10 ARF4 TERF1 MED4 POU2F3
ACSL4 ARHGEF19 CFAP45 GLRX GRIK4 MTMR11 TRUB1 CARD6 SPTAN1 MBNL2 ABCC5 MAP3K10 TMEM182 HACD4 DEFA3 CNR2 CASK EDEM2 FKBP15 ATF5 HAPLN3 STK40 CD276 ACMSD ARK2C
ZNF513 PTGER3 C2CD2 MRPL14 STX3 ZNF566 CD320 FAM131A VDAC2 DGAT2 RPL13A ENPEP BAAT MBL2 CCN2 F13A1 CHSY3 ZNF367 MAP2 NEDD9 EPRS1 RNF186 FBH1 UBA1 CRKL
USB1 DSG2 EDC4 INO80B EIF2AK1 CTNS PRR15 TBC1D9B PLN SPP2 AURKA CARD8 LRRC66 PRG4 MALT1 PROZ HDX CHMP4C ABCD2 SAA1 PLEKHG5 PPIL2 SEPTIN10 EGF UQCRFS1
CYP2D6 GPATCH4 NSMF GPX3 KANK4 ATP11C FAM162A SUCNR1 FEM1C BCLAF1 SLC1A5 PPP2R3C HTATIP2 EMILIN1 MSL3 COL12A1 MAPKAP1 ERO1A GIN1 RIOK2 TCAIM CERS5 PPP1R3B DZIP3 NUP62
ANXA2 BCO1 TRIP6 YTHDF1 TENT4B MIR1273D OSMR SLC35B2 ZNF521 UGT1A10 PIK3CG HARS2 FLNA TSEN15 MUTYH CREB3L1 NOP14 TMEM61 FBXO11 ASPM GHR MECOM NDUFS3 MAGI3 SLC16A12
MAZ ZNF517 SLC38A7 APCS DKK3 STEAP3 FASTKD2 ANAPC5 NAIF1 ADAM10 MTARC1 ABT1 GAS1 MBD5 DUS1L EZH2 BSPRY ADGRL2 TSPAN15 AQP6 RMC1 SRXN1 BCL2L15 BAIAP2 BOP1
SHQ1 KLHL22 TBK1 RAB11A BRD3 RNF216 ZNF365 CDHR3 TNFRSF21 MGAT4A ENSA CHCHD4 PRF1 RFC1 DEFA1B PDE2A OAS3 SERINC1 C1orf116 APOBEC3F NAA20 HSD3B2 CCDC40 FRYL YWHAB
ZNF396 LAMB2 PEG3 CNST ADM2 MUC4 KCNK10 YIPF4 CD46 HK3 HSD17B6 P3H4 ELAC2 ENTPD4 FXR2 PURB FUCA1 H2AC4 GAS6 RHPN2 EIF3I TRAPPC5 TNNT3 IGFLR1 LAPTM5
ATF7IP2 DTX2P1-UPK3BP1-PMS2P11 CYB561D1 AZI2 SERPINA3 EMB GCLM EBP TPX2 TMEM184B MAP7D2 CR2 PSMA7 STIM1 ATXN7 COBLL1 KCNH6 IGFBP3 CENPN INSL5 CDC42EP5 PTS ITM2B ATP5ME HOXD8
ADAT2 BAHCC1 MRPS6 ATRAID MAPK8IP1 NPR1 SFRP5 EIF3D AMIGO2 SEL1L KYNU GPR137B PRSS1 CHTOP LMNB1 TAT MROH7 POGZ EIF4A3 TPSAB1 KANK2 NEMF COQ3 ARFGEF3 EMSY
ZCCHC4 ZNF140 PRRC2B DLG1 RNASEL GLP1R MMP21 TMC8 DDX21 GAD2 TMEM105 FGD2 RPL39 FXYD5 RNPEPL1 ORC3 ZNF639 CDKN1B APOH KIDINS220 MSN ABLIM1 AP1M2 FAAH PITPNM1
GRIP2 IFI27L1 EMP2 SAFB2 TRAPPC6B ARMH4 NID2 HSPBP1 FNTA TENT2 ICA1 CCDC47 AASS GTF3C3 NSUN5P2 CAMK2N2 PABPC1 VEGFC ABCC11 F8A3 BLTP1 CSMD3 SWSAP1 PLEKHB2 RPS10
MAT2B AVPR2 SCNN1G PTPRO PGK1 NTM FLRT2 GATD3 HM13 SLC7A2 P2RY13 HAVCR2 SLC18A1 CEP104 ISX COXFA4 LRRC17 YBX3 RPL28 DSTYK AK1 CTSV GNPTAB SLC10A5 ATP2A2
DGCR6 HFE IL12RB1 TNFRSF1B SLC38A2 CD4 KIF16B MFN2 MRC2 CDC42 SLC29A1 SLC25A5 RBP1 ABHD17A NUBP1 IDI1 ANPEP TCF4 GCK MOCS2 H2AC17 ATP6V1B1 ARHGEF40 SPTLC1 TXNDC5
CALB2 PRMT6 ZNF501 NIPBL CETN2 ICAM3 LRP6 FGFBP1 GSKIP PRDX2 SLC13A5 MYLK ITGA6 EPHA2 CEL GCGR RABAC1 ITPR1 RMND1 MFN1 PTPN3 CAB39 SETDB2 TFF3 SLC3A2
SMAD2 ZC3H7A TM2D3 TACC1 SPINT2 LIMA1 NR2F2 KCNK16 ACP5 DBT AQP2 GSTM2 TCTN1 TF EDEM3 PLAA H1-3 NDRG2 CDH6 RAB11FIP1 ETHE1 HADH AFF3 PPP1R15B APOO
FLT3LG AKR1C1 MYL12B SLC25A34 APLP2 PSMA2 KCNJ10 PLCE1 SPDEF APOL2 MACROH2A1 AEN GPR18 LPCAT2 SLC35A4 TMTC3 ADH1B CSNK1D SF1 SLC13A2 ZDHHC1 HSD11B2 TTC21B TRIM17 KLHL12
CD19 TYR RIMKLA NR2F6 CA9 MRPS22 HAX1 BCL10 CCNB1IP1 MAPK7 SIGLEC8 DVL2 LSAMP FXYD3 PHF10 SHANK3 FHIT FAT1 GNMT ZC3HC1 METAP2 HSD11B1 RPS7 FNDC5 SPRTN
GNAI2 ALAS1 CA7 WBP1L FBXL19 SERPINA6 NSUN5 ATP6V0A1 FRK KIF20B SNX9 CCL2 ST3GAL1 DOK5 HAUS7 GABARAPL1 CDK5RAP1 REEP6 CLCNKA CASP9 CCT3 RIPK2 PGM2 PDCD7 DENND6A
NVL SLC2A6 TRMT1 HDAC1 CCL26 VPS8 UBXN2A EARS2 FBXL5 DDX52 PVRIG PGAP3 MFAP5 MNDA PLXDC2 COPS7A SLC6A18 GPR160 FABP3 HAO1 DNAJB6 CAPZA2 WNT11 DFFA DDC
IL37 GALNT9 PAOX KRIT1 ALLC RABEP2 ABCG8 RANBP6 SPNS1 ACD PFKL CTSC DDX27 PPP3CA CLIC4 FH UPK1A MOGAT2 CCKBR SOX13 COG4 MIGA2 GSN VPS33A TSPAN9
TMCO1 ZPR1 FABP1 CD5L UGDH KLHL14 AP3B2 EDF1 OCRL NENF STMN1 TNFRSF9 KRT6A EIF4E BKGD RIN3 SMAD3 APOF SLC7A10 CRYBG1 HSPG2 SIGMAR1 CP IRAK4 CLDN14
PAM INVS LMLN ZNF841 DUS3L NFIL3 MYO18A BTNL8 GNG12 TM4SF4 PRKAR1A CTSS H3C15 H1-5 CKMT1B H2AC15 CLCF1 TLCD3A LDHB ABCC12 PNCK FABP6 RNF19A AASDH ZNF410
GFAP ARRB2 CCL23 NGRN CALML4 STRAP SLC1A2 GCKR EPHB4 ATP13A1 FGFR3 MTO1 ALS2CL GHRL CIAPIN1 PFDN1 STIM2 GPR55 CES1 TM9SF2 SSX4B SQLE MSL1 SEL1L3 FARP1
RBM17 UBE2L3 SERPINB1 RPL8 NOX1 H2BC12 ERP44 ATP7B COL6A2 CLEC18A HAVCR1 GPBP1L1 PPIL4 KIFC2 SPG7 ST3GAL6 THRAP3 AGA NQO1 MAPK6 SOX15 SEPHS1 NIPA2 EIF1B RAB1A
KRT15 FUNDC2 TPM4 NRG1 SEC63 DEFA6 PLLP LECT2 ZFP36 ADRA2C DCAF8 AGRN USP16 CHAC1 KRT10-AS1 PPIE POU5F1 DHX16 ANKMY2 YAP1 NPPB INS EREG C8G KCNK1
GNAS NR5A2 DNAJA3 MARS1 ITGA5 MYCT1 ITIH2 AKR7A2 NFYB SEC62 PRTFDC1 YTHDF2 PCK1 GABARAPL2 RBL2 MESD ZC3HAV1 MAGED1 PRPF40B GPRC5A ZNF579 GOLGA4 NDUFV1 HMGA1 HIP1R
HGSNAT ABCB5 TTYH3 RIDA MEPCE SLC43A3 GK5 ZNF22 HABP2 IL33 COX5B POLR2C ARL11 TXN2 RNF43 PDLIM7 STARD3NL EXOG CAPN2 ARG1 EIF3E TAF11 IFIH1 PHF20 TCAF2
MED21 WDR81 PPARD CFHR2 RPSA EWSR1 AFP LUZP1 APP ITPRIPL2 HSP90AA1 SUGP2 VILL VPS26A ZWINT ZNG1A YIPF6 CCDC80 CFLAR CRYAA GUK1 PNPLA6 MNMIP1 PRICKLE4 PJA2
PLGLB1 GBP7 MRPS7 RNASET2 C6orf120 NPM1 MAN1A1 SLC46A1 CYP39A1 IGFBP6 SERP1 RASSF4 ZNF385A ENTREP3 ARAF PIBF1 HMOX2 SMG8 RAB25 CALR MEG3 CYB5A ZNF488 RPS6KA1 CCL24
MAPK12 DDX54 CECR2 TRIM28 ZC4H2 PDSS1 TVP23B ZNF468 CLEC2D VOPP1 BCL7A PLA2G2F TNFRSF11B GOT2 CMTM3 NFKB1 ARHGEF5 HEATR6 PKP3 ITPA CCNDBP1 ITIH1 L3MBTL2 MC2R PLBD1
ARPP21 ELP6 ASPG H2BC21 CALML5 CTSL UFL1 CNPY2 LGALS9 SNRPD1 BEX1 MRAP2 NUDT2 DEPDC4 AASDHPPT CD47 MPZL1 ADPRS MVK RSL1D1 GYPA RPL21 SAMD9L RPL29 FOLH1B
P2RY4 PMPCA PRPSAP1 TMEM63B GSDMB SLC5A6 MYO5C SNX10 PTBP1 HECTD4 U2SURP RAPGEF1 UBIAD1 ECH1 GFPT1 TEFM GIMAP6 EPHB2 ZDHHC9 LIPT1 EED ACTRT3 CD68 BZW1 PGAM1
NIN PCYOX1L ZNF28 LITAF SERF2 RAB18 RPS29 PRKAR2A GPX2 BIRC2 CLPTM1L PPP6C BST2 P2RY2 TNFAIP6 UPK2 SYNGR2 PHKG1 DUS2 CCNG2 MORF4L2 USP40 SLC27A5 PIP4P2 CCL3L1
DGCR6L SLFN13 GGNBP2 ZNF280D ARSF RPL35A ANKS4B MICB OPA3 PRDX6 ADH5 LCN2 METTL18 MSX1 LZIC SAA2 ADAMTS13 BGN USP10 ADH1A AGXT2 MAP2K6 IL17RE IQCB1 EDN1
MICU2 RBM25 TMEM187 WDR83 ARL4C ZNF787 INPP5B MIOS NUDT9 CRYZ PGPEP1 FYCO1 ACOT13 PGLYRP2 LSS SPATA7 DYRK1B DIAPH3 TEX10 ARL17B ATF7 CUX1 FGF1 SDF4 COX8A
FANCC B2M DMRTC1B CD7 TERF2IP SECTM1 PAX2 EFCAB7 NUSAP1 NT5E CYRIA SYBU CXCL17 MAN2B1 DDX39B MAPK8IP3 MT1E FBLN2 SLC35E3 DUSP3 CD72 ST3GAL4 PHOSPHO1 AEBP1 GSTT1
YOD1 GBF1 LYRM2 GTF3C5 LARP6 RPS15A GRM8 IWS1 PPID SS18L1 DCTN5 KRT222 ZNF3 FGF2 RELL1 SOSTDC1 NR3C2 DPY19L2 CCDC134 ADGRA2 RIPK1 WDR1 RNF130 TMED3 XXYLT1
KRABD4 ZNF780A PDCD5 RHOJ CYP11B2 SERPINB8 B3GAT3 PTPRN2 ATXN2L EPB41L1 SPINK1 SLC50A1 BMP1 TAF1C FLAD1 APOA1 SRRT VNN2 DIO3 TFEB ARHGEF17 CXCR6 CDC25C CD44 TRMO
SLC25A6 GLUD1 KIF2C CD52 VTA1 MICU1 CELA2A TK2 CTXN3 DMBT1 PAG1 EGLN3 HPCAL1 KIF22 MED7 RAP1B AGPAT2 PIP5K1B ALDH5A1 EIF2AK3 PPP4R3A ITGA11 DLAT ZDHHC4 GUF1
NPHP4 SFTA2 VPS52 ST6GALNAC4 FCGBP BMF KCNA5 PSMD4 BUB3 DENND1A UGT1A3 KPNA2 MMP7 RNGTT HNF4G H3C7 NUDT13 BLCAP PSMB3 MRPL49 ZMYND10 FTH1 WDR77 NCF1 TUBB2A
UGT2B10 TRMT11 TRIQK MAPK14 C19orf33 RNASE2 MFSD6 EIF4E2 SULT1C2 TBX5 ALDH1L1 EEF1B2 ABI3 RPL18 LGTN FN3KRP EI24 RPE BBOX1 TNFAIP8 CTC1 SGK2 FEZ2 GOSR2 KCNJ15
HBZ PLPP5 BTBD10 CCNH EPOR OGG1 GUCY1B2 RHEX SYNPO CA13 TNKS2 LFNG CEACAM6 LAS1L CCT2 SIRT7 GDPD3 GATB FCGRT WDR26 MTDH MISP TPGS2 ZPBP CUX2
UGP2 MTG2 SPINK7 IRX2-DT SLC34A1 RPL7A GRINA FOLR2 SMARCC2 SYMPK CASP7 TOMM20 GCLC NDUFB9 TRAPPC3 TNFSF14 MARCHF1 LMF2 SULT1B1 RPL15 CRLF2 PRKCD SLC36A1 BPGM NMT2
ZCCHC3 DSTN SLC6A7 TOMM6 ANGPTL4 PRPF4 LAT2 PON2 NEU1 MAT1A SMARCA2 TMEM207 IQGAP1 MTG1 DHX40 DDAH2 P3H1 PATJ LGMN HECTD1 CPA2 GPR132 KLRG1 CERS6 FCHO2
SLC25A3 CYP2C8 SLC35B3 DNAAF3 TMEM39A GMNN GEMIN5 LARP7 ITGB4 SIGIRR ENTPD3 ERCC8 IGHG4 EPS8L3 SULT1A1 PSMD9 SLC16A7 JMJD8 DHX38 MASP1 RARG CCSAP UBE2Z PIMREG TPRA1
CENPU LNX2 TPT1 IGSF11 GFM1 PGAM5 IFNLR1 VSIG10 KIF18A TPM2 ZDHHC2 SRSF1 MRPL35 ARG2 GATD1 CANX SCNN1B OLFML3 BICD2 RHEBL1 ZNF134 TAB3 ABHD14B CA11 ZNF641
SCFD2 PTPRZ1 CENPL CHPF IGLV3-21 SORBS2 GKN1 WWC2 SH3BP5 SLC29A4 RABL6 RPL3 EVA1A ZSCAN26 EIF6 NDUFA1 ZSCAN25 LARP1 GJC3 THEMIS STAB2 FLOT2 CELSR1 USH1C RPS19
RGS9BP ALDH16A1 CXCL12 ARHGEF38 GLRX2 HNRNPF TYW2 BOLA2B FAU SDHAF3 TSC22D3 NDUFAF5 BZW2 BAG6 HLA-DRB1 NIPSNAP1 NAT9 SLC9A9 PML GUCA2B GFPT2 JUNB SERPINB4 BCL2L10 ECHS1
KRT5 SPI1 H2AC8 ZBTB7A SNX7 GABPB1 EIF3C PTOV1 CD163L1 NLRX1 FAM50A PRODH SLC23A3 TMEM54 HDAC7 ATP10B ADA2 AACS E2F3 NFAM1 FXYD2 DEPDC1 ZNF529 BRAT1 SLC2A4
NEURL4 CPSF1 APOM CLIP1 PLXNA4 NUP107 DUSP22 CLDND1 SPOCD1 SP2 SPDL1 HBG2 HNRNPA2B1 RNF111 CNPY3 CUL2 ACSF2 H2AC11 PAH TBL1X HSPA14 PID1 IL1RN PSTK FNBP1
CCL15 NTHL1 DOCK10 ADAM15 CLK4 COQ8A AGPAT3 CA1 ARHGAP36 SUDS3 FAH SELENOF CD79A ESYT1 HTR4 GNG5 CYP1A2 PPP2R5C SLAMF6 ATP5MC2 ATP5F1C SH2D3C IRF4 PLXND1 PDE9A
RHCG APOBEC1 SHMT1 OSTF1 RBM8A ST8SIA1 UBXN11 GOLGA3 PLA2G6 CLCA1 UFM1 PTPRR SLC25A4 MMD HIKESHI PMS1 PARP15 CDX1 STT3B LNPK RBM15B SIRT5 HDGFL2 SLC66A2 PINX1
NOLC1 CD82 METTL25 RAB19 MORF4 ADAP1 PDX1 PHC2 MST1 SYNCRIP ATP8B1 RSF1 FGL1 RACK1 GAL3ST2 ATP5F1E LYG1 MKRN1 BCL2L13 CHEK2 MUC3A PCNX3 DHRS2 PDHA1 ZFY
DHRS3 MKNK2 ACACA CAMLG STRIP2 DGKG GIMAP1 PARVB AZIN1 CAPN13 MID2 IKBIP MFSD1 SERPINF1 XPC TTR E2F5 SLC6A8 P4HA1 KLHL3 KRABD5 TFF1 VSIG2 DRC8 KANSL3
TRNAU1AP GFRA3 SLTM COL4A5 KLF11 PLA2G4C HUS1 GDF2 CAMK2D KNSTRN LPCAT4 LIPA SPG11 ARMC7 AKR7L ABCD3 PPP1R12A EHBP1 PSG11 G6PC2 YIPF1 SERPINB5 COLGALT2 DHX35 DROSHA
ARSA SRI DNAJC10 ENC1 ATF7IP CAT PRKD2 ZNF830 CTSZ BCL7C AQP8 GAA ARHGAP27 PLXNB1 ERCC6L THPO RBM14 TST RPS12 CXCL5 UPP1 CPT2 PDPK1 RND3 SLC25A45
ZNF621 TMEM167B SNRPA ERP27 AZGP1 AP2M1 TRIM21 SLC24A5 PKM MIB2 PRKAG2 TDRD6 SMUG1 ARHGAP19 CCL19 THRB RHOA ZNF569 NDUFA8 RASA4 RNF13 TP53 SMS ZNF586 FCGR1A
ELOC SNTN RPL37A NUMB RXYLT1 TCEA3 ZNF587 CDKN2AIP CALM2 PCNX2 UBLCP1 HSD17B11 PLGRKT MRPL10 ARHGAP1 RSAD1 GRHPR UNC45A CCL11 FLII SINHCAF ARSB DEPP1 MT1H CYBB

Gene set: viscus
An internal organ of the body; especially: one (as the heart, liver, or intestine) located in the great cavity of the trunk proper. (BRENDA Tissue and Enzyme Source Ontology, BTO_0001491)
